Organism: Mus musculus
Source: Gene Ontology annotations
Aspect: biological process
Evidence codes: IEA electronic annotation; ISO sequence orthology

Genes annotated directly (1):
- Fez1 (fasciculation and elongation protein zeta 1): involved in, ISO; IEA

GO term: positive regulation of anterograde axonal transport of mitochondrion
Any process that activates or increasesthe frequency, rate or extent of the directed movement of mitochondria along microtubules in axons away from the cell body and towards the presynapse.
Identifier: GO:0061881
Synonyms: positive regulation of anterograde axon transport of mitochondria
Parent terms: is a positive regulation of intracellular transport; is a regulation of anterograde axonal transport of mitochondrion
Regulates: positively regulates anterograde axonal transport of mitochondrion
